BL-41
Homo sapiens, Harmonizome dataset Sanger Dependency Map Cancer Cell Line Proteomics

cell line derived from Burkitt's Lymphoma Tumour (Cell Model Passports, SIDM00985)

Link: https://cellmodelpassports.sanger.ac.uk/passports/SIDM00985
Set type: cell line
Association: gene-cell line associations by differential expression of genes across cell lines
Measurement: protein expression by mass spectrometry

Higher abundance (98):
AAGAB ABCF2 ACADM AHSA1 ANP32E ARHGAP17 BAZ1B BCCIP BUD31 CACYBP CKAP5 COPD2 CSK DCUN1D5 DHFR DICER1 DIS3 DNAJC2 DNMT1 DUT EDC4 EIF1 EIF1AY EIF3J FAM107B
FILIP1 GABARAPL2 GEMIN8 GLB1 GMEB1 GRWD1 HK2 HMGCS2 HSPA14 HSPH1 IFI16 IGKC IRS4 ITGB5 KIAA0040 KIF2C LARP4 LUC7L2 MAP2K3 MFF NOB1 NUCLEOLIN PARP1 PCBP2 PCNA
PDCD4 PHAX PHF6 PLS3 POLE4 POLR2H POMP POU3F4 PPIG PPIH PPIL3 PRPF3 PTBP2 PUF60 RBBP4 RBM39 RBM8A RFC3 RFC4 RPLP2 RPS12 RRM1 SF3B4 SMC2 SMC4
SNRPA1 SNRPC SRP9 SRRM1 SRRT STRBP SUPT20HL1 SUPT4H1 SUPT5H SWAP70 TACC3 TCERG1 TECPR2 TERF2 TERF2IP TIPIN TONSL TUBGCP3 TXNDC9 UBA5 UCK2 UHRF1 ZNF706

Lower abundance (99):
- DPP9 (dipeptidyl peptidase 9)
- PACSIN3 (protein kinase C and casein kinase substrate in neurons 3)
- ABCC4 (ATP binding cassette subfamily C member 4 (PEL blood group))
- ARID1B (AT-rich interaction domain 1B)
- RAB4B (RAB4B, member RAS oncogene family)
- EEIG2 (EEIG family member 2)
- ATP6V0A1 (ATPase H+ transporting V0 subunit a1)
- CANT1 (calcium activated nucleotidase 1)
- CPD (carboxypeptidase D)
- MIMS1 (mitochondrial inner membrane structural 1)
- ACADVL (acyl-CoA dehydrogenase very long chain)
- SMARCA2 (SWI/SNF related BAF chromatin remodeling complex subunit ATPase 2)
- TLN2 (talin 2)
- NPC2 (NPC intracellular cholesterol transporter 2)
- HEBP1 (heme binding protein 1)
- RPL26 (ribosomal protein L26)
- ELOA (elongin A)
- DLG3 (discs large MAGUK scaffold protein 3)
- STT3B (STT3 oligosaccharyltransferase complex catalytic subunit B)
- ATRN (attractin)
- MOGS (mannosyl-oligosaccharide glucosidase)
- NDUFA12 (NADH:ubiquinone oxidoreductase subunit A12)
- RANBP9 (RAN binding protein 9)
- ATAD1 (ATPase family AAA domain containing 1)
- ERCC3 (ERCC excision repair 3, TFIIH core complex helicase subunit)
- RAB11FIP1 (RAB11 family interacting protein 1)
- C1orf174 (chromosome 1 open reading frame 174)
- NENF (neudesin neurotrophic factor)
- PTMS (parathymosin)
- LCMT1 (leucine carboxyl methyltransferase 1)
- NIPSNAP3A (nipsnap homolog 3A)
- ZFC3H1 (zinc finger C3H1-type containing)
- PTS (6-pyruvoyltetrahydropterin synthase)
- NR2C2 (nuclear receptor subfamily 2 group C member 2)
- MICALL1 (MICAL like 1)
- SIRT5 (sirtuin 5)
- COX6A1 (cytochrome c oxidase subunit 6A1)
- MUC3A (mucin 3A, cell surface associated)
- STX8 (syntaxin 8)
- LACTB (lactamase beta)
- ESRRB (estrogen related receptor beta)
- AHSG (alpha 2-HS glycoprotein)
- CSNK1A1 (casein kinase 1 alpha 1)
- LRRFIP2 (LRR binding FLII interacting protein 2)
- EPHA2 (EPH receptor A2)
- TMEM126A (transmembrane protein 126A)
- XPO4 (exportin 4)
- HARS2 (histidyl-tRNA synthetase 2, mitochondrial)
- RPN2 (ribophorin II)
- HSD17B12 (hydroxysteroid 17-beta dehydrogenase 12)
- DDOST (dolichyl-diphosphooligosaccharide--protein glycosyltransferase non-catalytic subunit)
- NIPSNAP1 (nipsnap homolog 1)
- BNIP3L (BCL2 interacting protein 3 like)
- SOX21 (SRY-box transcription factor 21)
- PC (pyruvate carboxylase)
- TRDN (triadin)
- PITPNA (phosphatidylinositol transfer protein alpha)
- ARL2 (ARF like GTPase 2)
- TOR1AIP1 (torsin 1A interacting protein 1)
- GOLGB1 (golgin B1)
- CLCC1 (chloride channel CLIC like 1)
- DBN1 (drebrin 1)
- LOC105371061
- POGLUT1 (protein O-glucosyltransferase 1)
- PEX6 (peroxisomal biogenesis factor 6)
- PTPN18 (protein tyrosine phosphatase non-receptor type 18)
- FNDC3A (fibronectin type III domain containing 3A)
- OAS2 (2'-5'-oligoadenylate synthetase 2)
- HEXB (hexosaminidase subunit beta)
- TM9SF1 (transmembrane 9 superfamily member 1)
- UBL3 (ubiquitin like 3)
- HOMER3 (homer scaffold protein 3)
- TRAPPC5 (trafficking protein particle complex subunit 5)
- GNS (glucosamine (N-acetyl)-6-sulfatase)
- SARM1 (sterile alpha and TIR motif containing 1)
- PLGRKT (plasminogen receptor with a C-terminal lysine)
- MED1 (mediator complex subunit 1)
- TM9SF2 (transmembrane 9 superfamily member 2)
- SPINT2 (serine peptidase inhibitor, Kunitz type 2)
- IBA57 (iron-sulfur cluster assembly factor IBA57)
- DEF6 (DEF6 guanine nucleotide exchange factor)
- SNX17 (sorting nexin 17)
- DNAJB4 (DnaJ heat shock protein family (Hsp40) member B4)
- PIGK (phosphatidylinositol glycan anchor biosynthesis class K)
- OPA1 (OPA1 mitochondrial dynamin like GTPase)
- MTFMT (mitochondrial methionyl-tRNA formyltransferase)
- CSTB (cystatin B)
- PREB (prolactin regulatory element binding)
- HMGCL (3-hydroxy-3-methylglutaryl-CoA lyase)
- MALT1 (MALT1 paracaspase)
- DPP7 (dipeptidyl peptidase 7)
- DOCK7 (dedicator of cytokinesis 7)
- FBXO11 (F-box protein 11)
- PDIA5 (protein disulfide isomerase family A member 5)
- DNAJC3 (DnaJ heat shock protein family (Hsp40) member C3)
- DAD1 (defender against cell death 1)
- RPN1 (ribophorin I)
- GANAB (glucosidase II alpha subunit)
- PITPNM1 (phosphatidylinositol transfer protein membrane associated 1)
